euthyroid sick syndrome
Mus musculus, Alliance of Genome Resources disease annotations

Conditions of abnormal THYROID HORMONES release in patients with apparently normal THYROID GLAND during severe systemic illness, physical TRAUMA, and psychiatric disturbances. It can be caused by the loss of endogenous hypothalamic input or by exogenous drug effects. The most common abnormality results in low T3 THYROID HORMONE with progressive decrease in THYROXINE; (T4) and TSH. Elevated T4 with normal T3 may be seen in diseases in which THYROXINE-BINDING GLOBULIN synthesis and release are increased.

Identifier: DOID:2856
Synonyms: euthyroid sick syndromes; High T4 Syndrome; High T4 Syndromes; Low T3 and Low T4 Syndrome; Low T3 High T4 Syndrome; Low T3 Low T4 Syndrome
Parent terms: is a syndrome; is a thyroid gland disease
Evidence codes: IEA electronic annotation

Associated genes (1):
- Atp2a2 (ATPase, Ca++ transporting, cardiac muscle, slow twitch 2): marker via orthology, IEA based on Atp2a2 (Rno)
